# Metal ion SLC transporters

Organism: Homo sapiens
Source: miEAA, miRPathDB Reactome mature

microRNAs (2):
- hsa-miR-126-3p
- hsa-miR-582-5p
